Brain demyelination due to methionine adenosyltransferase deficiency ORPHA:168598
Homo sapiens, Enrichr library Orphanet Augmented 2021

Set type: genes associated with a disease
Resource: http://www.orphadata.org/

Genes (101):
- ABCG8 (ATP binding cassette subfamily G member 8)
- C8B (complement C8 beta chain)
- APCS (amyloid P component, serum)
- CRP (C-reactive protein)
- SERPINC1 (serpin family C member 1)
- HAO1 (hydroxyacid oxidase 1)
- SLC25A47 (solute carrier family 25 member 47)
- SLC17A1 (solute carrier family 17 member 1)
- UGT2B4 (UDP glucuronosyltransferase family 2 member B4)
- SLC2A2 (solute carrier family 2 member 2)
- F11 (coagulation factor XI)
- GJB1 (gap junction protein beta 1)
- UGT2B7 (UDP glucuronosyltransferase family 2 member B7)
- ABCC6P1 (ATP binding cassette subfamily C member 6 pseudogene 1)
- APOA2 (apolipoprotein A2)
- AZGP1 (alpha-2-glycoprotein 1, zinc-binding)
- SLCO1B1 (solute carrier organic anion transporter family member 1B1)
- ALB (albumin)
- C11orf52 (chromosome 11 open reading frame 52)
- F2 (coagulation factor II, thrombin)
- AGXT2 (alanine--glyoxylate aminotransferase 2)
- CFHR4 (complement factor H related 4)
- KNG1 (kininogen 1)
- HAO2 (hydroxyacid oxidase 2)
- CGN (cingulin)
- UROC1 (urocanate hydratase 1)
- HPX (hemopexin)
- APOC3 (apolipoprotein C3)
- CCND2P1 (cyclin D2 pseudogene 1)
- SERPINA4 (serpin family A member 4)
- SLC17A2 (solute carrier family 17 member 2)
- AHSG (alpha 2-HS glycoprotein)
- PRODH2 (proline dehydrogenase 2)
- APOA5 (apolipoprotein A5)
- TTR (transthyretin)
- AMBP (alpha-1-microglobulin/bikunin precursor)
- HABP2 (hyaluronan binding protein 2)
- SERPINA5 (serpin family A member 5)
- SLC22A7 (solute carrier family 22 member 7)
- NPC1L1 (NPC1 like intracellular cholesterol transporter 1)
- FGG (fibrinogen gamma chain)
- FETUB (fetuin B)
- TM4SF5 (transmembrane 4 L six family member 5)
- SAA4 (serum amyloid A4, constitutive)
- SERPINA6 (serpin family A member 6)
- LBP (lipopolysaccharide binding protein)
- CFHR5 (complement factor H related 5)
- F13B (coagulation factor XIII B chain)
- C6 (complement C6)
- ADH6 (alcohol dehydrogenase 6 (class V))
- HPN (hepsin)
- MAT1A (methionine adenosyltransferase 1A)
- ADH1A (alcohol dehydrogenase 1A (class I), alpha polypeptide)
- FOXA3 (forkhead box A3)
- GSTA1 (glutathione S-transferase alpha 1)
- FGL1 (fibrinogen like 1)
- F7 (coagulation factor VII)
- HMGCS2 (3-hydroxy-3-methylglutaryl-CoA synthase 2)
- SRD5A2 (steroid 5 alpha-reductase 2)
- ANGPTL8 (angiopoietin like 8)
- NR1H4 (nuclear receptor subfamily 1 group H member 4)
- APOH (apolipoprotein H)
- UNC93A (unc-93 homolog A)
- APOB (apolipoprotein B)
- GSTA2 (glutathione S-transferase alpha 2)
- FGA (fibrinogen alpha chain)
- KLHDC7A (kelch domain containing 7A)
- F9 (coagulation factor IX)
- HGFAC (HGF activator)
- UGT2B27P (UDP glucuronosyltransferase family 2 member B27, pseudogene)
- NR0B2 (nuclear receptor subfamily 0 group B member 2)
- PON1 (paraoxonase 1)
- DPYS (dihydropyrimidinase)
- SLC22A10 (solute carrier family 22 member 10 (gene/pseudogene))
- GOLT1A (golgi transport 1A)
- SERPINA11 (serpin family A member 11)
- C8A (complement C8 alpha chain)
- C3P1 (complement 3 precursor pseudogene)
- CPN1 (carboxypeptidase N subunit 1)
- MBL2 (mannose binding lectin 2)
- CPB2 (carboxypeptidase B2)
- PLA2G12B (phospholipase A2 group XIIB)
- FGB (fibrinogen beta chain)
- INHBC (inhibin subunit beta C)
- UGT1A3 (UDP glucuronosyltransferase family 1 member A3)
- SERPINA7 (serpin family A member 7)
- UGT1A4 (UDP glucuronosyltransferase family 1 member A4)
- FTCD (formimidoyltransferase cyclodeaminase)
- CYP2C18 (cytochrome P450 family 2 subfamily C member 18)
- AFM (afamin)
- APOA1 (apolipoprotein A1)
- MTND4P20 (MT-ND4 pseudogene 20)
- AZGP1P1 (AZGP1 pseudogene 1)
- PAH (phenylalanine hydroxylase)
- UGT2B10 (UDP glucuronosyltransferase family 2 member B10)
- CFHR2 (complement factor H related 2)
- ERBB3 (erb-b2 receptor tyrosine kinase 3)
- GC (GC vitamin D binding protein)
- RAB17 (RAB17, member RAS oncogene family)
- SLC28A1 (solute carrier family 28 member 1)
- GCGR (glucagon receptor)
